microRNA set: GO0005942 phosphatidylinositol 3 kinase complex
Species: Mus musculus
Database: miEAA, miRWalk GO mature

microRNAs (12):
mmu-miR-425-5p, mmu-miR-340-5p, mmu-miR-324-3p, mmu-miR-297a-5p, mmu-miR-223-3p, mmu-miR-19b-3p, mmu-miR-15a-5p, mmu-miR-124-3p, mmu-miR-9-5p, mmu-mir-29a, mmu-miR-26a-5p, mmu-miR-126a-3p
